Organism: Homo sapiens
Source: Enrichr library Enrichr Users Contributed Lists 2020
Set type: gene lists contributed by users
Resource: https://maayanlab.cloud/Enrichr

Genes (22):
- ABCC3 (ATP binding cassette subfamily C member 3)
- CAV2 (caveolin 2)
- CCND1 (cyclin D1)
- EPHA2 (EPH receptor A2)
- F2RL1 (F2R like trypsin receptor 1)
- GPRC5A (G protein-coupled receptor class C group 5 member A)
- IER3 (immediate early response 3)
- IL18 (interleukin 18)
- LMNA (lamin A/C)
- MICA (MHC class I polypeptide-related sequence A)
- MICB (MHC class I polypeptide-related sequence B)
- MYOF (myoferlin)
- PLEC (plectin)
- S100A16 (S100 calcium binding protein A16)
- TMBIM1 (transmembrane BAX inhibitor motif containing 1)
- TNFRSF10A (TNF receptor superfamily member 10a)
- TNFRSF10B (TNF receptor superfamily member 10b)
- TNFRSF10C (TNF receptor superfamily member 10c)
- TNFRSF10D (TNF receptor superfamily member 10d)
- TNFRSF12A (TNF receptor superfamily member 12A)
- TNFRSF1A (TNF receptor superfamily member 1A)
- YAP1 (Yes1 associated transcriptional regulator)

Gene set: Enriched genes in SCLC compared with NSCLC among CCLE
